Organism: Rattus norvegicus
Source: Gene Ontology annotations
Aspect: molecular function
Evidence codes: IBA biological aspect of ancestor; ISO sequence orthology

Genes annotated directly (1):
- Nat10 (N-acetyltransferase 10): enables, IBA; ISO

GO term: 18S rRNA cytidine N-acetyltransferase activity
Catalysis of the reaction: a cytidine in 18S rRNA + acetyl-CoA + ATP + H2O = an N(4)-acetylcytidine in 18S rRNA + ADP + phosphate + CoA + H+.
Identifier: GO:1990883
Parent terms: is a N-acetyltransferase activity; is a catalytic activity, acting on a rRNA
